PRKCA (protein kinase C alpha)
Homo sapiens, KEA3, prePPI library

Content: binding partners predicted by PrePPI

Interacting proteins (3015):
A2M, AAAS, AAK1, AANAT, AATF, ABCA2, ABCB4, ABI1, ABI2, ABI3, ABL1, ABL2, ABR, ABT1, ABTB1, ABTB2, ACAP1, ACAP2, ACHE, ACIN1, ACKR2, ACSL4, ACSL6, ACTA1, ACTB,
ACTG2, ACTN3, ACTN4, ACTR3, ACVR1, ACVR1B, ACVR1C, ACVR2A, ACVR2B, ACVRL1, ADAM10, ADAM17, ADAM2, ADAM22, ADAM9, ADAMTS2, ADAP1, ADCY1, ADCY2, ADCY3, ADCY4, ADCY5, ADCY7, ADCY8, ADCY9,
ADD1, ADD2, ADD3, ADGRB1, ADGRV1, ADIPOQ, ADIPOR2, ADM, ADNP, ADORA1, ADORA2B, ADRA1A, ADRA1B, ADRA2A, ADRA2B, ADRA2C, ADRB1, ADRB2, ADRB3, AEN, AFAP1, AFF2, AGAP1, AGAP11, AGAP3,
AGAP5, AGAP7P, AGER, AGO1, AGO2, AGO3, AGO4, AGRN, AGRP, AGT, AGTR1, AGTR2, AHR, AHSG, AIDA, AIFM1, AK7, AKAP1, AKAP12, AKAP13, AKAP5, AKT1, AKT2, AKT3, AKTIP,
ALCAM, ALDH1A2, ALDOB, ALK, ALPL, ALS2, ALX1, ALX3, ALX4, AMBP, AMELX, AMHR2, AMPH, ANAPC4, ANAPC7, ANG, ANGPT1, ANGPT2, ANK1, ANK2, ANK3, ANKAR, ANKDD1B, ANKEF1, ANKFY1,
ANKIB1, ANKK1, ANKMY1, ANKMY2, ANKRA2, ANKRD1, ANKRD10, ANKRD11, ANKRD12, ANKRD13A, ANKRD13B, ANKRD13C, ANKRD16, ANKRD2, ANKRD22, ANKRD23, ANKRD24, ANKRD26, ANKRD27, ANKRD28, ANKRD29, ANKRD30B, ANKRD31, ANKRD34A, ANKRD34B,
ANKRD35, ANKRD36B, ANKRD36C, ANKRD37, ANKRD40, ANKRD42, ANKRD44, ANKRD49, ANKRD50, ANKRD52, ANKRD54, ANKRD55, ANKRD6, ANKRD65, ANKRD9, ANKS1A, ANKS1B, ANKS3, ANKS4B, ANKS6, ANXA11, ANXA2, ANXA6, ANXA7, AP1M1,
AP1S1, AP2A1, AP2A2, AP2B1, AP2M1, AP3D1, AP3S1, APAF1, APBA1, APBA2, APBA3, APBB1, APC, APLP1, APLP2, APOA1, APOA4, APOA5, APOC2, APOC3, APOE, APP, APPL1, APTX, AQP2,
AR, ARAF, ARAP1, ARCN1, ARF6, ARFGEF2, ARFIP1, ARHGAP15, ARHGAP17, ARHGAP26, ARHGAP27, ARHGAP4, ARHGAP5, ARHGAP6, ARHGDIA, ARHGEF1, ARHGEF11, ARHGEF12, ARHGEF16, ARHGEF17, ARHGEF18, ARHGEF2, ARHGEF28, ARHGEF3, ARHGEF37,
ARHGEF4, ARHGEF6, ARHGEF7, ARHGEF9, ARID1A, ARID1B, ARNT, ARNT2, ARPC1A, ARPC1B, ARPP19, ARRB1, ARRB2, ARSB, ARX, ASAP1, ASAP2, ASB1, ASB10, ASB11, ASB12, ASB13, ASB14, ASB15, ASB16,
ASB18, ASB2, ASB3, ASB4, ASB5, ASB6, ASB7, ASB8, ASB9, ASCL1, ASF1A, ASF1B, ASGR1, ASPG, ASPH, ASPN, ASTN1, ASZ1, ATG10, ATG5, ATM, ATN1, ATP1A1, ATP1A2, ATP1A4,
ATP2A1, ATP2A2, ATP2B1, ATP2B2, ATP2C1, ATP5F1B, ATP5MC3, ATP6V0A4, ATP7A, ATP8B1, ATR, ATRX, ATXN1, ATXN7, AURKA, AURKB, AURKC, AVP, AVPR1A, AVPR1B, AXIN1, AXIN2, AXL, AZU1, B2M,
B4GALT1, BAD, BAG3, BAIAP2, BAIAP2L1, BAIAP2L2, BAIAP3, BAP1, BARD1, BARX1, BARX2, BAX, BAZ1B, BAZ2A, BBS1, BBS2, BCAR1, BCHE, BCL10, BCL11B, BCL2, BCL2L1, BCL2L11, BCL2L13, BCL3,
BCL6, BCOR, BCORL1, BDKRB1, BDKRB2, BDNF, BECN1, BGN, BID, BIN1, BIRC2, BIRC6, BIRC7, BLK, BLM, BLNK, BMP1, BMP10, BMP2, BMP3, BMP4, BMP6, BMP7, BMP8A, BMP8B,
BMPR1A, BMPR1B, BMPR2, BMX, BOC, BOLL, BPNT2, BRAF, BRCA1, BRCA2, BRPF1, BRPF3, BRSK1, BRSK2, BRWD1, BSG, BSN, BTG1, BTG2, BTG3, BTG4, BTK, BTRC, BUB1, BUB1B,
BUB3, C1QB, C1QBP, C1QTNF2, C2CD3, C2CD4B, C2CD4C, C2CD5, C3, C3AR1, C4BPA, C5, C5AR1, CA2, CAB39L, CABIN1, CACNA1A, CACNA1C, CACNA1E, CACNA1F, CACNA1G, CACNA1H, CACNA1S, CACNB2, CACNB4,
CACNG2, CACYBP, CAD, CADM1, CADPS, CADPS2, CALB1, CALCOCO2, CALCR, CALCRL, CALML3, CALR, CAMK1, CAMK1D, CAMK1G, CAMK2A, CAMK2B, CAMK2D, CAMK2G, CAMK4, CAMKK1, CAMKK2, CAMKV, CAMP, CAMTA2,
CAND1, CANX, CAP1, CAPN1, CAPN10, CAPN5, CARD9, CASK, CASKIN1, CASKIN2, CASP1, CASP10, CASP2, CASP3, CASP8, CASP8AP2, CASR, CAT, CAV1, CAV3, CAVIN2, CBL, CBLB, CBLC, CBLL1,
CBX6, CBX8, CC2D1A, CC2D1B, CC2D2A, CCDC8, CCDC80, CCDC88A, CCK, CCKAR, CCKBR, CCL1, CCL2, CCL25, CCL5, CCN2, CCNA1, CCNA2, CCNB1, CCNB2, CCND1, CCND2, CCND3, CCNE1, CCNE2,
CCNF, CCNG1, CCNG2, CCNK, CCNL2, CCNT1, CCNT2, CCNY, CCNYL1, CCR10, CCR4, CCR7, CD163, CD1D, CD226, CD27, CD276, CD28, CD2AP, CD38, CD3E, CD4, CD44, CD47, CD5,
CD53, CD6, CD63, CD7, CD74, CD80, CD81, CD86, CD8A, CD8B, CD9, CDC14B, CDC20, CDC27, CDC37, CDC42, CDC42BPA, CDC42BPB, CDC42BPG, CDC7, CDH1, CDH11, CDH13, CDH2, CDH4,
CDIP1, CDK1, CDK10, CDK11A, CDK11B, CDK12, CDK13, CDK14, CDK15, CDK16, CDK17, CDK18, CDK2, CDK20, CDK3, CDK4, CDK5, CDK5R1, CDK5R2, CDK6, CDK7, CDK8, CDK9, CDKL1, CDKL2,
CDKL3, CDKL4, CDKL5, CDKN1A, CDKN1B, CDKN1C, CDKN2A, CDKN2B, CDKN2C, CDKN2D, CDKN3, CDO1, CDX2, CEBPA, CECR2, CELF1, CELF2, CELSR1, CELSR2, CELSR3, CEP43, CERT1, CETN1, CFAP43, CFLAR,
CFTR, CGREF1, CHAF1B, CHAT, CHD1, CHD2, CHD3, CHEK1, CHEK2, CHERP, CHP1, CHRM2, CHRM3, CHRNA1, CHRNA10, CHRNA3, CHRNA4, CHRNA5, CHRNA7, CHRNA9, CHRNB2, CHRNB4, CHRND, CHRNE, CHST10,
CHST11, CHUK, CIAO1, CIDEA, CIDEB, CIITA, CILK1, CIRBP, CISH, CIT, CITED1, CKLF, CKS1B, CLCF1, CLEC7A, CLIP3, CLK1, CLK2, CLK3, CLK4, CLN3, CLNK, CLOCK, CLPB, CLSTN1,
CLTC, CLTCL1, CMA1, CMTM4, CNGB1, CNGB3, CNKSR3, CNN1, CNN2, CNN3, CNPPD1, CNR1, CNR2, CNTF, CNTFR, CNTN2, CNTN4, COG7, COL11A2, COL12A1, COL14A1, COL1A1, COL2A1, COL5A1, COL5A2,
COL6A2, COL9A1, COMT, COPA, COPB1, COPB2, COPE, CORO1A, CORO1B, CORO1C, CPEB1, CPN1, CPNE1, CPNE3, CPNE4, CPNE5, CPNE6, CPNE9, CRADD, CREB1, CREB3, CREB3L2, CREBBP, CREM, CRH,
CRHBP, CRIPTO, CRK, CRKL, CRTAM, CRX, CRYAA, CRYAB, CRYGD, CSF1R, CSF2, CSGALNACT1, CSK, CSNK1A1, CSNK1A1L, CSNK1D, CSNK1E, CSNK1G1, CSNK1G2, CSNK1G3, CSNK2A1, CSNK2A2, CSNK2A3, CSNK2B, CSRP3,
CST3, CTCF, CTLA4, CTNNA2, CTNNB1, CTNND2, CTR9, CTSB, CUBN, CUL1, CUL2, CUL3, CUL4A, CUL5, CUTC, CX3CL1, CX3CR1, CXADR, CXCL10, CXCL12, CXCL14, CXCL3, CXCL8, CXCR2, CXCR4,
CXXC1, CYB5R4, CYLD, CYP1A1, CYP3A4, CYTH2, CYTL1, DAB1, DAB2, DAG1, DAP, DAPK1, DAPK2, DAPK3, DARS1, DAXX, DAZ1, DAZL, DBH, DBN1, DBNL, DCC, DCLK1, DCLK2, DCLK3,
DCX, DDC, DDOST, DDR1, DDR2, DDX1, DDX11, DDX31, DDX5, DEDD, DEDD2, DEPTOR, DGCR8, DGKA, DGKB, DGKD, DGKE, DGKG, DGKH, DGKI, DGKK, DGKQ, DGKZ, DIABLO, DIPK1A,
DIPK2B, DISC1, DLC1, DLG3, DLG4, DLL4, DLX1, DLX2, DLX3, DLX5, DMBX1, DMPK, DMTN, DNAH1, DNAI2, DNAJA2, DNAJA3, DNAJC1, DND1, DNER, DNM1, DNM2, DNM3, DNMT1, DOC2A,
DOC2B, DOCK1, DOCK2, DOCK7, DOK4, DPF2, DPYSL2, DRAXIN, DRD1, DRD2, DRD3, DRD4, DRD5, DRP2, DSCAM, DSCAML1, DSP, DSTYK, DTL, DTNA, DTX1, DUOX1, DUSP1, DUSP10, DUSP16,
DUSP19, DUSP2, DUSP22, DUSP3, DUSP4, DUSP6, DUSP7, DUSP8, DUSP9, DVL1, DVL1P1, DVL2, DVL3, DYNC1I2, DYNC2LI1, DYNLL1, DYNLT1, DYRK1A, DYRK1B, DYRK2, DYRK3, DYRK4, DYSF, DZANK1, EBI3,
ECT2, EDF1, EDN1, EDN2, EDN3, EDNRA, EDNRB, EEF1D, EEF2K, EFNA2, EFNA5, EFNB3, EGFLAM, EGFR, EGR1, EHD4, EHMT1, EHMT2, EIF2AK1, EIF2AK2, EIF2AK3, EIF2AK4, EIF2B4, EIF2S1, EIF3B,
EIF3E, EIF3F, EIF4A2, EIF4A3, EIF4B, EIF4E, EIF4E1B, EIF4E2, EIF4EBP1, EIF4EBP2, EIF4G2, EIF5A, EIF5A2, ELANE, ELAVL1, ELF3, ELP2, EML4, EML5, EMSY, EMX1, ENDOG, ENG, ENO1, ENO2,
ENO3, ENPP1, ENTPD5, EP300, EP400, EPAS1, EPB41, EPB41L1, EPB41L5, EPHA1, EPHA10, EPHA2, EPHA3, EPHA4, EPHA5, EPHA6, EPHA7, EPHA8, EPHB1, EPHB2, EPHB3, EPHB4, EPHB6, EPHX1, EPN2,
EPO, EPOR, EPS15L1, EPS8, ERBB2, ERBB3, ERBB4, ERCC3, ERCC6, ERCC8, EREG, ERN1, ERN2, ERRFI1, ESPN, ESPNL, ESR1, ESR2, ESRRA, ESYT1, ESYT2, ETS1, ETV5, EVC, EVX1,
EXOC1, EXOC2, EXOC6, EXOC6B, EXOC8, EXT1, EYA2, EYA3, EZR, F10, F11R, F12, F2, F2R, F2RL1, F3, F7, FABP4, FADD, FADS1, FAF1, FARP2, FAS, FASLG, FBLIM1,
FBXO25, FBXW11, FBXW7, FCER1A, FCHSD2, FEM1A, FEM1B, FEM1C, FER, FER1L5, FER1L6, FERMT1, FES, FEZ2, FGD1, FGD2, FGD3, FGD4, FGD5, FGF10, FGF16, FGF18, FGF19, FGF2, FGF21,
FGF22, FGF23, FGF3, FGF4, FGF5, FGF6, FGF7, FGF9, FGFR1, FGFR2, FGFR3, FGFR4, FGFRL1, FGR, FKBP15, FKBP1A, FKBP1B, FKBP4, FLNA, FLNB, FLNC, FLT1, FLT4, FMR1, FN1,
FNBP1, FNBP1L, FOS, FOSL1, FOXA1, FOXA2, FOXC2, FOXF1, FOXG1, FOXJ1, FOXM1, FOXO1, FOXO4, FRK, FRMD7, FRMPD4, FRS2, FRS3, FSCN1, FUT8, FXR1, FXYD1, FYN, FZD9, FZR1,
G3BP2, G6PC1, GAA, GAB1, GAB2, GABBR1, GABPB1, GABPB2, GABRA2, GABRA3, GABRA5, GABRA6, GABRB2, GABRB3, GABRD, GABRG1, GABRG2, GABRR1, GABRR2, GABRR3, GADD45A, GADD45B, GADD45G, GAK, GALNT1,
GALNT2, GALNT3, GALR2, GALR3, GATA2, GATA3, GATA4, GBF1, GBX2, GDF2, GDF5, GDNF, GFAP, GFPT1, GH1, GHR, GHRH, GHRHR, GHRL, GHSR, GIMAP5, GIP, GIPC1, GIT1, GIT2,
GJA1, GJA10, GJA3, GJA5, GJB1, GLI1, GLI2, GLI3, GLIS3, GLP1R, GLRA1, GLRA2, GLRB, GLRX2, GLRX3, GM2A, GMFB, GNA11, GNA12, GNA13, GNA15, GNAI1, GNAI2, GNAI3, GNAL,
GNAO1, GNAQ, GNAS, GNAT1, GNAT2, GNAT3, GNAZ, GNB1, GNB2, GNB3, GNB4, GNB5, GNPAT, GOLGA4, GOPC, GPAM, GPM6A, GPR12, GPR55, GPR6, GPR83, GPS1, GPS2, GPX1, GPX3,
GRAP2, GRB10, GRB14, GRB2, GRB7, GREM1, GRIA1, GRIA2, GRIA3, GRIA4, GRIK2, GRIK3, GRIK4, GRIK5, GRIN1, GRIN2A, GRIN2B, GRIN2D, GRIN3A, GRK1, GRK2, GRK3, GRK4, GRK5, GRK6,
GRK7, GRM1, GRM2, GRM3, GRM4, GRM5, GRM6, GRM7, GRM8, GRPR, GSC, GSK3A, GSK3B, GSN, GTF2B, GUCY2C, GUCY2F, GULP1, H1-0, H1-1, H1-10, H1-2, H1-3, H1-4, H1-5,
H1-6, H2AX, H2BC1, H2BC10, H2BC11, H2BC12, H2BC13, H2BC14, H2BC15, H2BC17, H2BC18, H2BC21, H2BC26, H2BC3, H2BC5, H2BC9, H3-3A, H3-4, H3-5, H3C1, H3C13, HABP4, HACD3, HACE1, HAND1,
HAND2, HBEGF, HCAR1, HCFC1, HCK, HCLS1, HCN2, HCN4, HCRTR2, HDAC1, HDAC10, HDAC2, HDAC3, HDAC4, HDAC6, HDAC7, HDAC8, HDAC9, HECTD1, HERPUD1, HES1, HEXIM1, HFE, HGF, HHEX,
HIF1A, HIP1, HIP1R, HIPK1, HIPK2, HIPK3, HIPK4, HIRA, HLA-A, HLCS, HMGA1, HMGA2, HMGB1, HMGB2, HMGN1, HMGN2, HMGXB4, HNF1A, HNF4A, HNRNPAB, HNRNPD, HOMER1, HOOK3, HOXA1, HOXA11,
HOXA13, HOXA2, HOXA3, HOXA5, HOXA7, HOXB1, HOXB2, HOXB3, HOXB8, HOXC10, HOXC11, HOXC4, HOXC8, HOXD11, HOXD12, HOXD13, HOXD3, HRAS, HRC, HRG, HRH3, HSF1, HSP90AA1, HSP90AB1, HSP90B1,
HSPA1L, HSPA4, HSPA5, HSPA8, HSPB7, HSPB8, HSPD1, HSPH1, HTR1A, HTR1B, HTR1D, HTR2A, HTR2B, HTR7, HTRA2, HTT, HUS1, HUWE1, IBTK, ICAM1, ICOSLG, ID1, IFI16, IFNB1, IFNG,
IFNL1, IFNLR1, IGBP1, IGF1, IGF1R, IGF2, IGF2BP1, IGF2BP2, IGF2BP3, IGF2R, IGFBP1, IGFBP2, IGFBP3, IGFBP5, IGFBP7, IGHMBP2, IHH, IKBKB, IKBKE, IL10, IL10RB, IL11, IL12A, IL12B, IL12RB1,
IL12RB2, IL16, IL17F, IL1B, IL1R1, IL1RAP, IL1RAPL1, IL1RN, IL2, IL20RB, IL22RA2, IL27RA, IL2RA, IL31RA, IL33R, IL4, IL5, IL6, IL6R, IL6ST, IL7R, ILK, INF2, ING4, ING5,
INHA, INHBA, INHBB, INO80, INPP4A, INPP5D, INPP5J, INPP5K, INPPL1, INS, INSR, INSRR, INVS, IPCEF1, IRAK1, IRAK2, IRAK3, IRAK4, IRF4, IRS1, IRS2, IRX5, ISL2, ITCH, ITGA1,
ITGA2, ITGA4, ITGA5, ITGA6, ITGA8, ITGAM, ITGAV, ITGB1, ITGB2, ITGB3, ITGB3BP, ITGB4, ITGB5, ITK, ITLN1, ITM2C, ITPKA, ITPKB, ITPR3, ITSN1, ITSN2, JAG1, JAK1, JAK2, JAK3,
JPH1, JPH2, JPH3, JPH4, JSRP1, JUN, JUNB, JUP, KALRN, KANK1, KANK2, KAT14, KAT2A, KAT2B, KAT6A, KATNB1, KAZALD1, KCNA5, KCNB2, KCNE1, KCNE2, KCNE4, KCNG2, KCNH2, KCNIP2,
KCNJ12, KCNK3, KCNN1, KCNQ1, KCNQ2, KCNQ4, KDM1A, KDM4B, KDM5A, KDM6B, KDR, KIDINS220, KIF11, KIF2A, KIT, KITLG, KLF15, KLF2, KLF5, KLHL20, KLK14, KLK8, KLKB1, KLRK1, KMT2A,
KMT2B, KMT2C, KMT2D, KRAS, KRT18, KRT19, KSR1, KSR2, L1CAM, L3MBTL1, LAG3, LAMB1, LAMB2, LAMC1, LANCL2, LATS1, LATS2, LAX1, LBP, LBX1, LCAT, LCK, LCP2, LDB1, LDB3,
LDLR, LDLRAP1, LEF1, LEP, LEPR, LGALS12, LGI3, LHX1, LHX4, LHX5, LHX6, LHX8, LIF, LIFR, LIG4, LIMA1, LIMK1, LIMK2, LIN28A, LIN7A, LIN7B, LIN7C, LINGO1, LLGL2, LMCD1,
LMNA, LMNB1, LMNB2, LMTK2, LMTK3, LMX1A, LMX1B, LNX1, LNX2, LOXL2, LPCAT2, LPO, LRP1, LRP12, LRP1B, LRP2, LRP3, LRP4, LRP5, LRRK1, LRRK2, LSM14B, LTB4R2, LTBP2, LTBP3,
LTBP4, LTK, LYN, LYST, M6PR, MAD2L1, MADCAM1, MADD, MAFG, MAG, MAK, MAMDC2, MAOB, MAP1B, MAP2, MAP2K1, MAP2K2, MAP2K3, MAP2K4, MAP2K5, MAP2K6, MAP2K7, MAP3K1, MAP3K10, MAP3K11,
MAP3K12, MAP3K13, MAP3K14, MAP3K15, MAP3K19, MAP3K2, MAP3K20, MAP3K21, MAP3K3, MAP3K4, MAP3K5, MAP3K6, MAP3K7, MAP3K8, MAP3K9, MAP4K1, MAP4K2, MAP4K3, MAP4K4, MAP4K5, MAPK1, MAPK10, MAPK11, MAPK12, MAPK13,
MAPK14, MAPK15, MAPK3, MAPK4, MAPK6, MAPK7, MAPK8, MAPK8IP1, MAPK8IP2, MAPK8IP3, MAPK9, MAPKAP1, MAPKAPK2, MAPKAPK3, MAPKAPK5, MAPKBP1, MAPRE1, MAPRE3, MAPT, MARCKS, MARK1, MARK2, MARK3, MARK4, MAS1,
MASP1, MAST1, MAST2, MAST3, MAST4, MASTL, MATK, MAVS, MAX, MB, MBD3, MBD4, MBIP, MBP, MCF2, MCF2L, MCL1, MCTP2, MDGA1, MDGA2, MDM2, MECOM, MECP2, MED1, MEF2D,
MELK, MEN1, MERTK, MET, MFGE8, MFN2, MGMT, MIA3, MIB1, MIB2, MICA, MID1, MIF, MINK1, MKNK1, MKNK2, MLH1, MLLT1, MLX, MLXIPL, MMP14, MMP3, MMS19, MNAT1, MNX1,
MOG, MOK, MORC3, MOS, MOV10, MPHOSPH8, MPP1, MPST, MPZ, MPZL1, MPZL3, MRE11, MRPL35, MS4A2, MSH6, MSI1, MSN, MSR1, MST1R, MSX1, MSX2, MTMR3, MTOR, MTPN, MTSS2,
MUL1, MUSK, MYBPC2, MYBPC3, MYBPH, MYC, MYCBP2, MYD88, MYH10, MYH11, MYH13, MYH14, MYH2, MYH4, MYH6, MYH7, MYH9, MYL2, MYL3, MYL4, MYL9, MYLIP, MYLK, MYLK2, MYLK3,
MYLK4, MYO16, MYO3A, MYO3B, MYO6, MYOD1, MYOF, MYOM1, MYRF, MYSM1, NAA35, NAP1L3, NBEA, NBN, NBR1, NCAN, NCBP2, NCF1, NCF1B, NCK1, NCK2, NCOA5, NCOR1, NCOR2, NCR1,
NCR3, NCS1, NCSTN, NDEL1, NDFIP1, NDFIP2, NDNF, NDUFS4, NEBL, NECAB3, NECAP2, NECTIN1, NECTIN2, NEDD1, NEDD4, NEDD4L, NEFL, NEIL1, NEK1, NEK10, NEK11, NEK2, NEK3, NEK4, NEK5,
NEK6, NEK7, NEK8, NEK9, NET1, NETO1, NEUROG2, NEXN, NF1, NF2, NFASC, NFATC1, NFE2L1, NFE2L2, NFKB1, NFKB2, NFKBIA, NFKBIB, NFKBID, NFKBIE, NFKBIL1, NFKBIZ, NGEF, NGF, NGFR,
NHERF1, NHERF2, NHERF4, NHLH2, NIBAN1, NID1, NIM1K, NKIRAS2, NKX2-1, NKX2-2, NKX2-3, NKX2-5, NKX2-8, NKX6-1, NLGN1, NLGN2, NLGN3, NLGN4X, NLK, NLRP12, NMUR1, NMUR2, NOD2, NOG, NOS1,
NOS2, NOS3, NOTCH1, NOTCH2, NOTCH3, NOTCH4, NOVA1, NOX1, NOXA1, NPHP1, NPM1, NPPC, NPR1, NPR2, NPTN, NPTXR, NPY1R, NPY2R, NPY4R, NPY5R, NR1H2, NR1H3, NR2F2, NR3C1, NR4A1,
NR4A2, NR4A3, NRAS, NRBP1, NRBP2, NRCAM, NRG1, NRGN, NRK, NRP1, NRP2, NRXN2, NRXN3, NSD3, NSF, NSMAF, NT5E, NTF4, NTM, NTN1, NTN3, NTRK1, NTRK2, NTRK3, NUAK1,
NUAK2, NUB1, NUMB, NUMBL, NXF1, OBSCN, OCLN, OGG1, OLR1, ONECUT1, OPHN1, OPRD1, OPRM1, OSBPL1A, OSM, OSMR, OSTF1, OTOF, OTOR, OTP, OTUD7B, OTX1, OTX2, OXSR1, OXT,
OXTR, P2RY1, P2RY2, P2RY4, P4HA1, P4HA2, PA2G4, PABPC1, PABPC1L2A, PABPC4, PACSIN1, PACSIN2, PACSIN3, PAFAH1B1, PAIP2, PAIP2B, PAK1, PAK2, PAK3, PAK4, PAK5, PAK6, PAM, PAN2, PAN3,
PAPSS1, PARD3, PARD6A, PARD6B, PARD6G, PARP1, PARP4, PASK, PATJ, PAX1, PAX5, PAX7, PBK, PBX1, PCDH9, PCDHB10, PCDHB11, PCDHB13, PCDHB14, PCDHB16, PCDHB2, PCDHB3, PCDHB4, PCDHB5, PCDHB6,
PCDHB9, PCGF2, PCLO, PCSK1, PCSK9, PDCD10, PDCD1LG2, PDCD4, PDCD6, PDCD7, PDE1B, PDE3B, PDE4C, PDE5A, PDGFA, PDGFB, PDGFC, PDGFD, PDGFRA, PDGFRB, PDLIM1, PDLIM2, PDLIM5, PDLIM7, PDPK1,
PDPK2P, PDX1, PDZK1, PEA15, PEAK1, PEBP1, PECAM1, PELI1, PEMT, PEX5, PF4, PFKFB1, PFKFB2, PHACTR3, PHF21A, PHF8, PHIP, PHKG1, PHKG2, PHLDA3, PI4KA, PI4KB, PICALM, PICK1, PIF1,
PIK3C2A, PIK3C2B, PIK3R1, PIK3R2, PIK3R3, PIK3R4, PIKFYVE, PILRB, PIM1, PIM2, PIM3, PINK1, PIP5K1A, PIP5K1C, PITPNM1, PITX1, PITX3, PIWIL1, PIWIL2, PKD1, PKD2, PKDCC, PKIA, PKIB, PKIG,
PKM, PKMYT1, PKN1, PKN2, PKN3, PLA2G10, PLA2G1B, PLA2G2A, PLA2G4A, PLA2G4B, PLA2G4F, PLA2G5, PLA2G6, PLCB1, PLCB2, PLCB3, PLCB4, PLCD1, PLCD3, PLCE1, PLCG2, PLD1, PLD2, PLEC, PLEKHA1,
PLEKHB1, PLEKHG2, PLEKHG5, PLG, PLK1, PLK2, PLK3, PLK4, PLK5, PLN, PLPP3, PLPPR4, PLRG1, PLXNA3, PLXNB2, PMCH, PML, PNCK, PNPLA7, POC1B, POLB, POLDIP3, POLR3C, POLR3D, POLR3G,
POMK, POMT1, POPDC1, POT1, POU3F4, POU4F1, POU4F3, POU6F1, POU6F2, PPARA, PPARD, PPARG, PPARGC1A, PPARGC1B, PPBP, PPP1CA, PPP1CB, PPP1R12A, PPP1R12B, PPP1R12C, PPP1R13B, PPP1R14A, PPP1R16A, PPP1R16B, PPP1R2,
PPP1R27, PPP1R3B, PPP2CA, PPP2CB, PPP2R1A, PPP2R5C, PPP3CA, PPT1, PRAG1, PRAM1, PRDM2, PRDM5, PRDX1, PRDX2, PRDX3, PREB, PREX1, PRF1, PRG3, PRKAA1, PRKAA2, PRKAB1, PRKAB2, PRKACA, PRKACB,
PRKACG, PRKAG1, PRKAG2, PRKAG3, PRKAR1A, PRKAR1B, PRKAR2A, PRKAR2B, PRKCA, PRKCB, PRKCD, PRKCE, PRKCG, PRKCH, PRKCI, PRKCQ, PRKCZ, PRKD1, PRKD2, PRKD3, PRKDC, PRKG1, PRKG2, PRKN, PRKRIP1,
PRKX, PRKY, PRLR, PRNP, PROC, PRODH, PROK1, PROK2, PROP1, PROX1, PRP4K, PRPF19, PRRX1, PRRX2, PRSS3, PRSS8, PRX, PSEN1, PSEN2, PSKH1, PSKH2, PSMB4, PSMD1, PSMD10, PSMD2,
PSMD4, PSMD5, PSME1, PSME3, PSPH, PTAFR, PTBP1, PTCH1, PTEN, PTGDR2, PTGDS, PTGER3, PTGIR, PTGS1, PTGS2, PTHLH, PTK2, PTK2B, PTK6, PTN, PTP4A1, PTP4A2, PTPA, PTPN1, PTPN11,
PTPN12, PTPN14, PTPN2, PTPN22, PTPN3, PTPN6, PTPRA, PTPRC, PTPRE, PTPRF, PTPRG, PTPRJ, PTPRK, PTPRM, PTPRN, PTPRU, PTX3, PVR, PXDN, PXDNL, PXK, PXN, PYDC1, PYGO2, QKI,
RAB11A, RAB11FIP2, RAB14, RAB18, RAB22A, RAB23, RAB26, RAB27A, RAB27B, RAB29, RAB37, RAB39B, RAB3A, RAB3C, RAB3D, RAB4A, RAB5A, RAB5B, RAB5C, RAB6A, RAB7A, RAB8B, RABEPK, RAC1, RAC2,
RAC3, RACK1, RAD23B, RAD50, RAD51, RAF1, RAG1, RAI14, RALA, RALB, RALBP1, RAMP2, RAPGEF3, RAPGEF4, RARA, RARB, RARG, RASA1, RASA3, RASAL1, RASD2, RASGRF1, RASGRF2, RB1, RBBP4,
RBBP5, RBBP7, RBCK1, RBFOX1, RBL1, RBL2, RBM14, RBM19, RBM38, RBM5, RBM8A, RBP4, RBPJ, RBPMS, RCAN1, RCOR1, RDH10, RECK, RELA, RELN, REPS2, RERE, REST, RET, RGS1,
RGS10, RGS11, RGS12, RGS13, RGS14, RGS16, RGS17, RGS18, RGS19, RGS2, RGS20, RGS21, RGS3, RGS4, RGS5, RGS6, RGS7, RGS8, RGS9, RHO, RHOA, RHOB, RHOC, RHOG, RHOH,
RHOJ, RHOQ, RHOU, RIC8A, RICTOR, RIGI, RIMS1, RIMS2, RIMS3, RIMS4, RIN1, RIN2, RIN3, RIOK1, RIOK3, RIOX1, RIPK1, RIPK2, RIPK3, RNASEL, RND1, RND2, RND3, RNF14, RNF168,
RNF2, RNF31, RNF4, RNF7, ROBO1, ROBO2, ROCK1, ROCK2, ROR1, ROR2, RORA, ROS1, RPE65, RPGRIP1L, RPH3A, RPH3AL, RPL10, RPL21, RPL24, RPL26, RPL27A, RPL35, RPS27L, RPS4X, RPS4Y1,
RPS6KA1, RPS6KA2, RPS6KA3, RPS6KA4, RPS6KA5, RPS6KA6, RPS6KB1, RPS6KB2, RPS6KC1, RPS6KL1, RRAD, RRAS2, RRBP1, RSF1, RSKR, RSL24D1, RSRC1, RTF1, RTN4, RUBCN, RUNX1, RUNX1T1, RUNX2, RUNX3, RXFP3,
RXRA, RYK, RYR1, RYR2, S100A1, S100A12, S100A13, S100A14, S100A2, S100A6, S100A7, S100A8, S100A9, S100B, SACM1L, SACS, SAMD4A, SART1, SATB1, SATB2, SBF2, SBK1, SBK2, SBNO2, SCAMP5,
SCAP, SCARF1, SCFD1, SCG2, SCGB1A1, SCN2B, SCN4A, SCN5A, SCRIB, SCTR, SCYL1, SCYL2, SCYL3, SDC2, SDC4, SDCBP, SDF4, SEC13, SEC31A, SELE, SELL, SEMA3A, SEMA3F, SEMA5A, SEMG1,
SEMG2, SENP1, SEPSECS, SEPTIN5, SERPINE1, SETD1A, SETD1B, SETD2, SFN, SFRP2, SGK1, SGK2, SGK3, SGSM1, SGSM3, SH2B1, SH2B2, SH2D1A, SH2D1B, SH2D3A, SH2D3C, SH3BP4, SH3D19, SH3GL1, SH3GL3,
SH3GLB2, SH3KBP1, SH3PXD2B, SH3RF1, SHC1, SHC3, SHH, SIAH1, SIK1, SIK2, SIK3, SIN3A, SIPA1L1, SIRT1, SIX1, SIX4, SKAP1, SKAP2, SKI, SKIL, SLA2, SLC11A1, SLC1A1, SLC1A3, SLC24A2,
SLC25A11, SLC25A24, SLC25A36, SLC25A41, SLC2A1, SLC2A3, SLC2A4, SLC2A8, SLC30A4, SLC35B4, SLC35C1, SLC35D1, SLC37A3, SLC37A4, SLC45A1, SLC46A2, SLC4A11, SLC60A2, SLC67A1, SLC67A2, SLC6A1, SLC6A14, SLC6A3, SLC6A9, SLC71A1,
SLC71A2, SLC7A8, SLC8A1, SLC9A1, SLC9A3, SLIT1, SLIT2, SLK, SLMAP, SMAD1, SMAD2, SMAD3, SMAD4, SMAD6, SMAD7, SMARCA1, SMARCA2, SMARCA4, SMARCB1, SMARCC1, SMARCC2, SMG1, SMG5, SMPD1, SMPD3,
SMTN, SMU1, SMURF1, SMYD3, SNAP23, SNAP25, SNAP91, SNCA, SNCAIP, SNRK, SNTA1, SNTB1, SNTG2, SNW1, SNX1, SNX13, SNX17, SNX6, SOCS1, SOCS2, SOCS3, SOCS4, SOCS5, SOCS6, SOCS7,
SOD1, SORBS1, SORBS3, SORL1, SOS1, SOS2, SOX1, SOX2, SOX21, SOX30, SOX5, SOX6, SOX9, SP1, SP100, SP4, SPACA3, SPAG1, SPAG16, SPAG9, SPEG, SPHK1, SPOCK2, SPOCK3, SPON2,
SPP1, SPRED1, SPRED2, SPRED3, SPRY1, SPRY2, SPRY4, SPTA1, SPTAN1, SPTB, SPTBN1, SPTBN2, SPTBN5, SQSTM1, SRC, SRCAP, SRCIN1, SRF, SRI, SRMS, SRP14, SRP9, SRPK1, SRPK2, SRPK3,
SRSF1, SSTR2, SSTR3, STAB2, STAC, STAP1, STAT1, STAT2, STAT3, STAT5A, STAT5B, STAT6, STBD1, STIM2, STK11, STK16, STK17A, STK17B, STK24, STK25, STK26, STK3, STK31, STK32A, STK32B,
STK32C, STK33, STK35, STK36, STK38, STK38L, STK39, STK4, STK40, STKLD1, STON1, STON2, STRADA, STRADB, STRN3, STT3B, STUB1, STX1A, STX1B, STX2, STX4, STXBP1, STXBP2, STXBP3, STXBP4,
STXBP5, STXBP5L, STYK1, SUMO1, SUMO2, SUN2, SUPT3H, SUPT6H, SYK, SYN1, SYNCRIP, SYNJ1, SYNJ2, SYNRG, SYT1, SYT13, SYT15, SYT16, SYT2, SYT4, SYT5, SYT6, SYT7, SYT9, SYTL1,
SYTL2, SYTL3, SYTL4, TAB2, TAC1, TACR1, TACR2, TACR3, TADA3, TAF1, TAF5, TAF5L, TAF9, TAFAZZIN, TAL1, TANC1, TANC2, TAOK1, TAOK2, TAOK3, TARBP2, TAS2R7, TAX1BP3, TBCK, TBK1,
TBL1X, TBL1XR1, TBX15, TBX18, TBX20, TBX3, TBX5, TBXA2R, TCAP, TCF3, TCF4, TCF7L2, TCIRG1, TEC, TEK, TEP1, TERF1, TERF2, TERT, TESK1, TESK2, TEX14, TFAP4, TFCP2L1, TFG,
TFRC, TGFB1, TGFB1I1, TGFB2, TGFB3, TGFBI, TGFBR1, TGFBR2, TGFBR3, TGM2, TH, THAP12, THBS1, THBS4, THOC5, THRA, THY1, TIA1, TIAL1, TIAM1, TIAM2, TICAM1, TIE1, TIGIT, TIMP2,
TIMP4, TLE5, TLK1, TLK2, TLN1, TLR2, TLR3, TLR4, TLR7, TLR9, TMEM102, TMEM185A, TMOD2, TNF, TNFAIP6, TNFRSF10A, TNFRSF10B, TNFRSF11A, TNFRSF11B, TNFRSF14, TNFRSF1A, TNFRSF1B, TNFRSF25, TNFSF11, TNFSF15,
TNIK, TNK1, TNK2, TNKS, TNKS2, TNNC1, TNNI1, TNNI2, TNNI3, TNNI3K, TNNT2, TNP1, TNP2, TNRC6A, TNRC6B, TNRC6C, TNS1, TNS2, TNS3, TOB1, TOB2, TOLLIP, TONSL, TOP2A, TOP2B,
TOPORS, TP53, TP53BP2, TP53RK, TP63, TP73, TPM1, TPPP, TRAF6, TRAF7, TRAFD1, TRAPPC4, TRH, TRIB1, TRIB2, TRIB3, TRIM16, TRIM25, TRIM28, TRIM29, TRIM36, TRIM41, TRIO, TRIOBP, TRIP10,
TRNAU1AP, TRPA1, TRPC1, TRPC3, TRPC4, TRPC5, TRPC6, TRPM1, TRPM6, TRPV2, TRPV4, TRPV5, TRPV6, TRRAP, TSC1, TSC2, TSHB, TSSK1B, TSSK2, TSSK3, TSSK4, TSSK6, TTBK1, TTBK2, TTK,
TTL, TTN, TUB, TUSC3, TXN, TXN2, TXNIP, TYK2, UACA, UBC, UBD, UBE2B, UBE2D1, UBE2G2, UBE2L3, UBE2N, UBE3A, UBN1, UBQLN1, UCHL1, UCN3, UHMK1, ULK1, ULK2, ULK3,
ULK4, UNC13A, UNC13B, UNC13C, UNC13D, UNC5A, UNC5C, UNCX, UQCRB, UQCRFS1, UQCRFS1P1, UROS, USF1, USH1G, USP10, USP14, USP28, USP4, UTS2R, VAMP2, VAPA, VAPB, VARS1, VAV1, VAV2,
VAV3, VAX1, VCAM1, VCAN, VCL, VCP, VDAC1, VDR, VEGFA, VEGFB, VEGFC, VEGFD, VHL, VIL1, VKORC1, VLDLR, VMO1, VPS33B, VPS4B, VRK2, VRK3, VSIG4, VSX1, VSX2, VTI1B,
VTN, VWA1, WAPL, WASF2, WDR1, WDR11, WDR20, WDR31, WDR33, WDR4, WDR44, WDR47, WDR5, WDR54, WDR7, WDTC1, WEE1, WEE2, WFS1, WHRN, WNK1, WNK2, WNK3, WNK4, WNT10A,
WNT10B, WNT2B, WNT3A, WNT5A, WNT5B, WNT7A, WNT8B, WNT9A, WT1, WWC1, WWC2, WWC3, XCR1, XK, XPA, XRCC4, XYLT1, YBX2, YEATS4, YES1, YWHAB, YWHAE, YWHAG, YWHAH, YWHAQ,
YWHAZ, ZAP70, ZC3H8, ZDHHC17, ZEB1, ZEB2, ZER1, ZFP36, ZFYVE16, ZFYVE28, ZFYVE9, ZGPAT, ZMIZ1, ZMYND8, ZNF106
